Organism: Drosophila melanogaster
Source: Alliance of Genome Resources disease annotations
Evidence codes: IEA electronic annotation

Associated genes (1):
- CG1090 (uncharacterized protein): implicated via orthology, IEA based on SLC24A5 (Hsa)

Disease: oculocutaneous albinism type VI
An oculocutaneous albinism that has material basis in an autosomal recessive null mutation of the SLC24A5 gene on chromosome 15q21.1.
Identifier: DOID:0080614
Synonyms: OCA6; oculocutaneous albinism-6; OCULOCUTANEOUS ALBINISM TYPE 6; SLC24A5-RELATED CONDITION; SLC24A5-RELATED DISORDERS
Parent terms: is a Nonsyndromic Oculocutaneous Albinism
